# Dna exonucleases (XDNASE)

Organism: Drosophila melanogaster
Source: FlyBase gene groups

3'-5' dna exonucleases (3-5-XDNASE) (13):
- CG3165 (uncharacterized protein)
- CG3358 (uncharacterized protein)
- Gen (XPG-like endonuclease)
- hdm (hold'em)
- mre11 (meiotic recombination 11)
- PolA1 (DNA polymerase alpha subunit 1)
- PolD1 (DNA polymerase delta subunit 1)
- PolE1 (DNA polymerase epsilon subunit 1)
- PolG1 (DNA polymerase gamma subunit 1)
- Rad9 (Rad9)
- Rrp1 (Recombination repair protein 1)
- Snp (Snipper)
- WRNexo (WRN exonuclease)

5'-3' dna exonucleases (5-3-XDNASE) (5):
Pld3, Gen, CG43345, Snm1, tos

Identifier: FBgg0001466
Parent terms: subgroup of Dna nucleases (DNASE)
Child terms with annotated genes: 3'-5' dna exonucleases (3-5-XDNASE) (13); 5'-3' dna exonucleases (5-3-XDNASE) (5)
